# hsa-miR-4787-5p

Organism: Homo sapiens
Source: Harmonizome dataset TargetScan Predicted Conserved microRNA Targets
Set type: microRNA
Association: target gene-microRNA associations predicted using conserved miRNA seed sequences
Measurement: association by computational motif search

Genes (9):
ZNF618 DMPK MYLK2 ZNF385A CXCR5 UBE2M MAP2K7 SHMT2 NFIX

Link: http://www.targetscan.org/cgi-bin/targetscan/vert_70/targetscan.cgi?mirg=hsa-miR-4787-5p
